BRSK2 (BR serine/threonine kinase 2)
Homo sapiens, KEA3, STRING.bind library

Content: physical partners from STRING

Interacting proteins (5):
- EEF1G (eukaryotic translation elongation factor 1 gamma)
- FZR1 (fizzy and cell division cycle 20 related 1)
- PRMT5 (protein arginine methyltransferase 5)
- BRSK1 (BR serine/threonine kinase 1)
- CDC20 (cell division cycle 20)
